Organism: Homo sapiens
Source: Harmonizome dataset GO Cellular Component Annotations 2015
Set type: cellular component

Genes (1391):
AADAC, ABCA1, ABCA4, ABCA7, ABCC1, ABCC2, ABCC4, ABCC6, ABCD4, ABCG1, ABCG5, ABCG8, ACE2, ACER1, ACER3, ACSL1, ACSL3, ACSL4, ACSL5, ACSL6, ACY3, ADAM17, ADAM9, ADCY2, ADCYAP1R1,
ADGRG2, ADORA1, ADRA2A, ADRB2, AGMO, AGPAT1, AGPAT2, AGPAT3, AGPAT4, AGPAT5, AGTRAP, AHNAK, AJAP1, AKAP6, AKR1A1, ALDH3A2, ALG1, ALG10, ALG11, ALG12, ALG13, ALG14, ALG2, ALG3, ALG5,
ALG6, ALG8, ALG9, ALOX5AP, AMFR, AMN, AMOTL1, AMOTL2, ANGPT1, ANK1, ANK2, ANK3, ANKLE2, ANKRD13C, ANKS4B, ANO1, ANO5, ANTXR2, ANXA1, ANXA2, ANXA7, AP2A1, APH1A, APOB, APOL2,
APP, AQP1, AQP2, AQP3, AQP4, AQP5, AQP6, AQP9, ARHGAP32, ARID3A, ARID3C, ARL13B, ARL6, ARL6IP5, ARMC10, ARRB2, ART1, ARV1, ASPH, ASPNAT, ATF6, ATF6B, ATG9A, ATL1, ATL2,
ATL3, ATP10A, ATP10B, ATP10D, ATP11C, ATP12A, ATP13A1, ATP13A4, ATP1A1, ATP1A2, ATP1B1, ATP1B2, ATP1B3, ATP2A1, ATP2A2, ATP2A3, ATP2B2, ATP2B4, ATP6V0A4, ATP6V0D1, ATP6V0D2, ATP6V1A, ATP6V1B1, ATP6V1E1, ATP7A,
ATP7B, ATP8B1, AUP1, AWAT1, AWAT2, B3GLCT, B4GALT1, BAX, BBS1, BBS2, BBS4, BBS5, BBS7, BBS9, BCAP29, BCAP31, BCL10, BCL2, BEST1, BET1, BIRC2, BIRC3, BMPR1A, BMPR2, BOK,
BSG, BSND, BST2, BTK, C19orf12, C3orf52, C5AR1, C5AR2, CA11, CA2, CA4, CA9, CACNA1H, CACNB3, CADM1, CALHM1, CAMK2B, CAMK2D, CAMK2G, CANT1, CANX, CAPN2, CARD11, CARD19, CASK,
CASP4, CASP8, CASQ1, CASQ2, CAV1, CAV2, CAV3, CAVIN1, CAVIN2, CAVIN3, CBLIF, CD14, CD226, CD24, CD300LG, CD34, CD36, CD4, CD44, CD46, CD48, CD55, CD79A, CD9, CDC50A,
CDH1, CDH13, CDH15, CDH16, CDH17, CDH2, CDHR2, CDIPT, CDKAL1, CDS1, CEACAM5, CEPT1, CERS1, CERS2, CERS3, CERS4, CERS5, CERS6, CERT1, CFAP126, CFLAR, CFTR, CH25H, CHERP, CHRM3,
CIB1, CISD2, CKAP4, CLCA2, CLCA4, CLCN3, CLDN1, CLDN19, CLDN4, CLDN7, CLDN8, CLDND1, CLGN, CLIP3, CLN3, CLN6, CLN8, CLSTN1, CLSTN2, CLSTN3, CLTB, CNGA1, CNGA2, CNGA3, CNGA4,
CNGB1, CNIH1, CNIH2, CNNM2, CNTFR, CPT1C, CPTP, CRB1, CRB2, CRB3, CREB3, CREB3L1, CREB3L2, CREB3L3, CREB3L4, CRIPTO, CSK, CSPG4, CSPG5, CTDNEP1, CTNNA2, CTNNB1, CUBN, CXADR, CYB5A,
CYB5R3, CYBA, CYP17A1, CYP19A1, CYP1A1, CYP1A2, CYP1B1, CYP21A2, CYP26A1, CYP26B1, CYP26C1, CYP2A13, CYP2A6, CYP2A7, CYP2B6, CYP2C18, CYP2C19, CYP2C8, CYP2C9, CYP2D6, CYP2E1, CYP2F1, CYP2J2, CYP2R1, CYP2S1,
CYP2U1, CYP2W1, CYP39A1, CYP3A4, CYP3A43, CYP3A5, CYP3A7, CYP46A1, CYP4A11, CYP4A22, CYP4B1, CYP4F11, CYP4F12, CYP4F2, CYP4F22, CYP4F3, CYP4F8, CYP4V2, CYP4X1, CYP4Z1, CYP51A1, CYP7A1, CYP7B1, CYP8B1, CYS1,
DAB2, DAD1, DAG1, DAPK3, DCC, DCSTAMP, DDN, DDOST, DDR2, DDRGK1, DEGS1, DEGS2, DERL2, DGAT1, DGAT2, DGAT2L6, DHCR24, DHCR7, DHDDS, DHRS3, DHRS4, DHRS7B, DHRS7C, DHRS9, DIO1,
DIPK1A, DIPK1B, DIPK1C, DLC1, DLG1, DLG2, DLG3, DLG4, DMD, DMPK, DNAJB14, DNAJB9, DNAJC1, DNAJC14, DOLK, DOLPP1, DPAGT1, DPEP1, DPM1, DPM2, DPM3, DPP4, DRD1, DSG1, DSG2,
DSP, DST, DSTYK, DTNBP1, DUOX1, DUOX2, DUOXA1, DUOXA2, EBP, EBPL, EDA, EDEM1, EDEM2, EDEM3, EDNRA, EDNRB, EFHD2, EFNA5, EFNB1, EGFR, EHD2, EI24, EIF2AK3, EIF5A, EIF5A2,
EIF5AL1, ELOVL1, ELOVL2, ELOVL3, ELOVL5, ELOVL6, ELOVL7, EMD, EMP2, ENPEP, ENPP1, ENTPD2, EPCAM, EPHB1, EPHX1, EPS15, ERAP1, ERAP2, ERBB2, ERBB3, ERBB4, ERBIN, ERG28, ERGIC1, ERGIC2,
ERGIC3, ERLIN1, ERLIN2, ERMARD, ERMP1, ERN1, ERO1A, ERO1B, ERP44, EVA1A, EVC, EVC2, EXT1, EXT2, EXTL1, EXTL2, EXTL3, EZR, F2R, F2RL2, FA2H, FADD, FADS1, FADS2, FADS3,
FAIM2, FAR2, FAS, FASLG, FDFT1, FITM1, FITM2, FKBP10, FKBP11, FKBP14, FKBP1A, FKBP1B, FKBP2, FKBP3, FKBP4, FKBP5, FKBP6, FKBP7, FKBP8, FKBP9, FKBPL, FLOT1, FLOT2, FMN2, FMO1,
FMO2, FMO3, FMO4, FMO5, FN1, FOLR1, FRMPD2, FURIN, FXYD2, FXYD3, FYN, FZD3, FZD6, G6PC1, G6PC2, G6PC3, GBA2, GET1, GGCX, GHRHR, GHSR, GIMAP1, GJA1, GJB1, GJB6,
GJC1, GNAI2, GNAI3, GNAT1, GNAT2, GNAT3, GNB1, GNGT1, GOSR2, GP2, GPAA1, GPAT3, GPAT4, GPC1, GPER1, GPIHBP1, GPM6B, GPR143, GPR161, GPR37, GPRC5B, GPSM1, GRIA1, GRIA2, GRIP1,
GRK1, GRM6, GSG1, GSK3B, GUCA1A, GUCA1B, GUCA1C, GUCY2C, GUCY2D, GUCY2F, HACD1, HACD2, HACD3, HACD4, HAX1, HCK, HDAC6, HEPH, HERPUD1, HHAT, HHATL, HHIP, HK1, HMGCLL1, HMGCR,
HMOX1, HMOX2, HPGD, HPN, HPSE, HRC, HSD11B1, HSD17B12, HSD17B2, HSD17B3, HSD17B7, HSD3B1, HSD3B2, HSD3B7, HSP90AB1, HSP90B1, HSPA5, HTR2A, HTRA2, HYAL2, ICMT, IER3IP1, IGF1R, IGFBP2, IKBIP,
IKBKB, IL15RA, IL6R, ILDR2, INSIG1, INSIG2, INSR, IRAG1, IRAG2, IRS1, ITGA1, ITGA3, ITGA6, ITGA9, ITGB1, ITGB2, ITGB4, ITLN1, ITPR1, ITPR2, ITPR3, JAGN1, JAK2, JKAMP, JPH1,
JPH2, JPH3, JPH4, JSRP1, JUP, KASH5, KCNA1, KCNA2, KCNA3, KCNA5, KCNC2, KCND2, KCNE1, KCNE4, KCNJ10, KCNJ4, KCNK1, KCNK2, KCNMA1, KCNN4, KCNQ1, KCNQ4, KDELR1, KDELR2, KDELR3,
KDR, KDSR, KIF18A, KIRREL1, KLHL14, KLHL41, KNCN, KRAS, KSR1, KTN1, LAMTOR1, LAT, LAT2, LAX1, LCK, LCLAT1, LCT, LCTL, LDLR, LDLRAP1, LHFPL5, LIN7A, LIN7B, LIN7C, LIPE,
LMAN1, LMAN2, LMAN2L, LMF1, LMF2, LNPK, LPCAT1, LPCAT2, LPCAT3, LPCAT4, LPGAT1, LPIN1, LPIN2, LPIN3, LPO, LRAT, LRIT3, LRP2, LRP6, LRP8, LRPPRC, LRRC59, LRRC8C, LRRC8D, LRRK2,
LSS, LTC4S, LYN, LZTS1, MAL, MAL2, MALL, MAN1B1, MAP4K2, MAP7, MAPK1, MAPK3, MAPK8IP1, MARCHF1, MARCHF2, MARCHF5, MARVELD2, MBOAT1, MBOAT2, MBOAT4, MBOAT7, MBTPS1, MCHR1, MEGF10, MEGF11,
MEST, MET, MFRP, MFSD2A, MGAM, MGLL, MGST1, MGST2, MGST3, MIA3, MIP, MLANA, MLC1, MLEC, MMP23B, MOGAT1, MOGAT2, MOGAT3, MOGS, MOXD1, MPDU1, MPDZ, MR1, MRAP, MRAP2,
MREG, MS4A2, MSMO1, MSN, MTCL1, MTDH, MTOR, MUC1, MUC13, MUC17, MUC20, MX1, MYADM, MYO1A, MYO1C, MYO1D, MYO7A, MYO7B, MYOF, MYRF, NAALADL1, NAIP, NAPEPLD, NAT8, NAT8B,
NAV3, NCLN, NDRG4, NECAB3, NEDD4, NFAM1, NFE2L1, NHERF1, NHERF2, NHS, NKD2, NOD1, NOMO2, NOS1, NOS1AP, NOS3, NOTCH1, NOTCH2, NOTCH3, NOTCH4, NOX4, NPC1, NPC1L1, NPHS1, NPHS2,
NPLOC4, NR3C2, NRROS, NSDHL, NTSR1, NUMB, NUP210, NUS1, NXNL1, OCA2, OCLN, OLR1, OPN1SW, OPRD1, OPRM1, ORMDL1, ORMDL2, ORMDL3, OSBPL5, OSCP1, OSMR, OST4, OTOA, OTOF, OTOG,
OXTR, P2RX1, P2RX2, P2RX3, P2RX7, P2RY1, P2RY12, P2RY4, P2RY6, P4HTM, PACSIN2, PAG1, PALM, PANX1, PARK7, PARP16, PATJ, PCYT1A, PCYT1B, PCYT2, PDCD6, PDE4D, PDE6A, PDE6B, PDE6G,
PDGFB, PDGFRB, PDIA5, PDIA6, PDPN, PDZK1, PEMT, PEX16, PFKM, PGAP1, PGAP2, PGRMC1, PHLPP2, PI4K2A, PI4KB, PIANP, PIEZO1, PIGA, PIGB, PIGC, PIGF, PIGG, PIGH, PIGK, PIGL,
PIGM, PIGN, PIGO, PIGP, PIGQ, PIGS, PIGT, PIGU, PIGV, PIGW, PIGX, PIGY, PIGZ, PIKFYVE, PIP, PIP4K2B, PITPNB, PITPNM1, PJA2, PKD1, PKD1L1, PKD2, PKD2L1, PKHD1, PKMYT1,
PLA2G2A, PLA2G4A, PLA2G4C, PLAUR, PLB1, PLD1, PLD2, PLD3, PLD4, PLET1, PLLP, PLN, PLOD1, PLOD2, PLOD3, PLP2, PLPP7, PLSCR1, PLVAP, PMEL, PNPLA2, PNPLA3, PNPLA6, PNPLA8, PODXL,
POFUT2, POM121, POMGNT2, POMK, POMT1, POMT2, POR, PORCN, PPM1L, PPP1R15A, PPP2R1B, PPT1, PREB, PRICKLE2, PRKAA1, PRKCI, PRKCZ, PRKG2, PRNP, PROM1, PROM2, PROS1, PRPH, PSEN1, PSEN2,
PSENEN, PSKH1, PTCH1, PTDSS1, PTDSS2, PTGDS, PTGES, PTGFRN, PTGIS, PTGS1, PTGS2, PTH1R, PTK2, PTK2B, PTPN5, PTPRC, PTPRO, PYURF, RAB10, RAB14, RAB17, RAB1A, RAB1B, RAB21, RAB27A,
RAB27B, RAB2A, RAB2B, RAB35, RAB5A, RAB9A, RAE1, RANGRF, RAP1B, RAP2B, RAPGEF2, RAPGEF6, RASGRF2, RASGRP1, RCE1, RDH10, RDH11, RDH14, RDH16, RDH5, REEP1, REEP2, REEP3, REEP4, REEP6,
RET, RETSAT, RFT1, RFTN1, RGMB, RHBDD1, RHBDF1, RHBDF2, RHBG, RHCG, RHEB, RHO, RHOQ, RIC3, RINT1, RIPK1, RNF103, RNF121, RNF13, RNF133, RNF139, RNF170, RNF175, RNF185, RNF43,
RNF5, ROM1, RPN1, RPN2, RSAD2, RTCB, RTN3, RTN4RL1, RTN4RL2, RYR1, RYR2, RYR3, S100A10, S100G, S1PR1, SACM1L, SAR1B, SC5D, SCAP, SCARA3, SCARB1, SCD, SCD5, SCFD1, SCN5A,
SCNN1A, SCNN1B, SCNN1G, SCRIB, SDC4, SDCBP, SDR16C5, SEC11A, SEC11C, SEC13, SEC16A, SEC16B, SEC22A, SEC22B, SEC22C, SEC23A, SEC23B, SEC24A, SEC24B, SEC24C, SEC24D, SEC31A, SEC31B, SEC61A2, SEC61G,
SEC62, SEC63, SEL1L, SELE, SELENOI, SELENOK, SELENON, SEPTIN2, SEPTIN7, SERINC1, SERINC5, SERP1, SERP2, SEZ6L, SEZ6L2, SGCA, SGK1, SGPL1, SGPP1, SGPP2, SHANK2, SHANK3, SHH, SHISA2, SHISA3,
SHISA5, SHROOM2, SHROOM3, SHROOM4, SI, SIGMAR1, SLC10A1, SLC10A2, SLC11A2, SLC12A1, SLC12A2, SLC12A3, SLC12A6, SLC13A5, SLC14A1, SLC14A2, SLC16A10, SLC16A11, SLC17A3, SLC17A4, SLC18A1, SLC1A1, SLC22A1, SLC22A11, SLC22A12,
SLC22A13, SLC22A2, SLC22A4, SLC22A5, SLC22A6, SLC22A7, SLC22A8, SLC22A9, SLC23A1, SLC23A2, SLC26A3, SLC26A4, SLC26A5, SLC26A6, SLC26A7, SLC26A9, SLC27A2, SLC27A4, SLC27A5, SLC28A3, SLC29A1, SLC29A2, SLC29A4, SLC2A1, SLC2A4,
SLC2A5, SLC2A9, SLC30A5, SLC33A1, SLC33A2, SLC34A1, SLC34A2, SLC34A3, SLC35B1, SLC35D1, SLC35G1, SLC37A4, SLC39A1, SLC39A4, SLC39A5, SLC39A7, SLC3A2, SLC40A1, SLC46A1, SLC4A1, SLC4A10, SLC4A11, SLC4A2, SLC4A4, SLC4A5,
SLC4A7, SLC51A, SLC52A3, SLC5A1, SLC5A12, SLC5A8, SLC60A2, SLC67A1, SLC6A2, SLC6A20, SLC6A4, SLC7A5, SLC7A6, SLC7A7, SLC7A8, SLC7A9, SLC8A1, SLC9A1, SLC9A3, SLC9A4, SLC9A6, SLCO1B1, SLCO1B3, SLCO4C1, SLN,
SMIM14, SMO, SMPD2, SMPD4, SMURF2, SNCA, SOAT1, SOAT2, SORBS1, SORT1, SPCS1, SPCS2, SPCS3, SPINK5, SPPL2C, SPRED1, SPTBN2, SPTBN5, SPTLC1, SPTLC2, SPTLC3, SPTSSA, SPTSSB, SQLE, SRC,
SRD5A1, SRD5A2, SRD5A3, SREBF1, SREBF2, SRI, SRPRA, SRPRB, SSR1, SSR2, SSTR3, ST14, STAT6, STC1, STIM1, STIM2, STING1, STK26, STK39, STOM, STOML2, STOML3, STS, STT3A, STX12,
STX17, STX18, STX2, STX3, STX4, STXBP3, SUCO, SULF1, SURF4, SVIP, SYNE1, SYNE2, SYNE3, SYVN1, TACSTD2, TAP1, TAP2, TAPBP, TAPBPL, TAS2R4, TAS2R43, TAS2R46, TBC1D20, TBXAS1, TCIRG1,
TCTN2, TCTN3, TECR, TEK, TESPA1, TF, TGFA, TGFBR2, THY1, TJP1, TJP3, TLCD3B, TLR3, TLR7, TLR8, TLR9, TM6SF2, TM7SF2, TMBIM6, TMC6, TMC8, TMCC1, TMCO1, TMED1, TMED10,
TMED2, TMED3, TMED4, TMED5, TMED6, TMED9, TMEM106C, TMEM109, TMEM114, TMEM129, TMEM132A, TMEM147, TMEM17, TMEM174, TMEM208, TMEM214, TMEM231, TMEM235, TMEM38A, TMEM38B, TMEM67, TMPRSS3, TMTC2, TMX1, TMX3,
TNF, TNFRSF1A, TNFRSF1B, TNIK, TNR, TOR1AIP2, TPTE2, TRADD, TRAF2, TRAM1, TRAM1L1, TRDN, TREX1, TRIM13, TRIQK, TRPC1, TRPC4, TRPM6, TRPM8, TRPV5, TSC2, TSPEAR, TSPO2, TTC8, TTC9B,
TTYH1, TUSC3, TXNDC11, TYRO3, UBA1, UBE2J1, UBE2J2, UBIAD1, UBQLN4, UBXN4, UCHL1, UFL1, UGT1A1, UGT1A10, UGT1A3, UGT1A4, UGT1A5, UGT1A6, UGT1A7, UGT1A8, UGT1A9, UGT2B10, UGT2B11, UGT2B15, UGT2B17,
UGT2B28, UGT2B4, UGT2B7, UMOD, UNC93B1, UPK1A, UPK1B, UPK2, UPK3A, USE1, USH2A, USP17L2, USP19, VAMP3, VAMP7, VANGL2, VAPA, VAPB, VCP, VKORC1, VKORC1L1, VMA21, VRK2, VTI1A, VTI1B,
WDPCP, WFS1, XBP1, XXYLT1, XYLT1, XYLT2, YIF1A, YIPF5, YIPF7, ZAP70, ZDHHC16, ZDHHC6, ZDHHC9, ZFYVE27, ZMPSTE24, ZW10

Gene set: membrane region
A membrane that is a part of a larger membrane. Examples include the apical region of the plasma membrane of an epithelial cell and the various regions of the endoplasmic reticulum membrane. (Gene Ontology, GO_0098589)
Link: http://amigo.geneontology.org/amigo/term/GO:0098589
